Organism: Homo sapiens
Source: Gene Ontology annotations
Aspect: biological process
Evidence codes: IEA electronic annotation; IMP mutant phenotype; ISS sequence or structural similarity

Genes annotated directly (2):
- ITGB1BP1 (integrin subunit beta 1 binding protein 1): involved in, ISS; IEA
- PTPRC (protein tyrosine phosphatase receptor type C): involved in, IMP PMID:21911094

GO term: negative regulation of cell adhesion involved in substrate-bound cell migration
The disassembly of adhesions at the front and rear of a migrating cell. At the leading edge, adhesion disassembly accompanies the formation of new protrusions; at the cell rear, it promotes tail retraction.
Identifier: GO:0006933
Synonyms: substrate-bound cell migration, cell release from substrate
Parent terms: is a negative regulation of cell adhesion; part of substrate-dependent cell migration
